microRNA set: collagen-activated signaling pathway
Species: Homo sapiens
Database: miEAA, miRPathDB GO Biological process mature

microRNAs (2):
- hsa-miR-29b-3p
- hsa-miR-29a-3p
